Disease: familial melanoma
Species: Caenorhabditis elegans
Database: Alliance of Genome Resources disease annotations
Identifier: DOID:6846
Synonyms: CMM; DNS; hereditary cutaneous melanoma; hereditary dysplastic nevus syndrome; MLM
Parent terms: is a melanoma; is a skin melanoma
Evidence codes: IEA electronic annotation

Associated genes (5):
- lin-45 (Raf homolog serine/threonine-protein kinase): implicated via orthology, IEA based on BRAF (Hsa)
- hlh-30 (Helix-loop-helix protein 30): implicated via orthology, IEA based on MITF (Hsa)
- par-4 (Serine/threonine-protein kinase par-4): implicated via orthology, IEA based on STK11 (Hsa)
- trt-1 (Telomerase reverse transcriptase): implicated via orthology, IEA based on TERT (Hsa)
- cdk-4 (Cyclin-dependent kinase 4 homolog): implicated via orthology, IEA based on CDK4 (Hsa)
